hypomyelinating leukodystrophy 6
Mus musculus, Rat Genome Database disease ontology annotations

A hypomyelinating leukodystrophy characterized by infant or early childhood onset of delayed motor development and gait instability, followed by extrapyramidal movement disorders, progressive spastic tetraplegia, ataxia, hypomyelination, cerebellar atrophy, and atrophy or disappearance of the putamen that has material basis in heterozygous mutation in the TUBB4A gene on chromosome 19p13.

Identifier: DOID:0060798
Synonyms: H-ABC; HABC; HLD6; hypomyelinating leukodystrophy with atrophy of the basal ganglia and cerebellum; hypomyelination with atrophy of basal ganglia and cerebellum
Parent terms: is a autosomal dominant disease; is a hypomyelinating leukodystrophy
Evidence codes: IAGP association of genotype and phenotype; ISO sequence orthology

Genes annotated directly (1):
- Tubb4a (tubulin, beta 4A class IVA): IAGP from MouseDO; ISO from OMIM; ISO from ClinVar PMID:16199547
